Cinalukast
Homo sapiens, DSigDB

Evidence: ChEMBL activity

Targets (2):
- CYP3A4 (cytochrome P450 family 3 subfamily A member 4): Potency 6309.6 nM
- HSD17B10 (hydroxysteroid 17-beta dehydrogenase 10): Potency 12589.3 nM; Potency 25118.9 nM
